Organism: Homo sapiens
Source: ChEA3 tissue library, skin
Content: genes co-expressed with the factor in samples of this tissue

Co-expressed genes (300):
CTD-3018O17.5, CHCHD4P4, RP11-441M10.1, RP11-178C3.6, OR4C5, RP11-524O24.2, RP11-40C6.2, ALG1L10P, OR52V1P, RPL37P25, RP11-3B12.4, POLH, FAAH2, ARL4AP2, RP1-99E18.2, AC140076.1, CFAP144P1, MKNK1, REP15, CNPY3, TDP1, AGER, PPP3CC, AC079907.1, MTRF1L,
CEP162, RP11-262M14.2, TMLHE, RP11-668G10.2, ZNF211, RP11-107P7.6, MYRF, SSUH2, AL355480.4, PRR13P5, RP11-210N13.1, RP11-367H5.8, PABPC1L, AK5, TUBB1, KLHL20, RIDA, EXOSC3, RP5-854E16.2, CSPG4P12, RP11-824M15.3, POLG, SEPTIN1, TMEM171, MTND5P15,
AC009120.3, TAF7L, TTLL11, CEPT1, TRIM16L, LPCAT4, LARP1B, GTF2IRD1P1, HNRNPCP9, CABIN1, FRG2B, TRBV12-4, MED22, RPL7L1P4, ZNF518A, TARS1, PTPRQ, RP11-316K19.3, HYKK, RP13-228J13.5, CTD-2060C23.1, TUT7, AP3M2, PPHLN1, TMEM221,
UNC13B, CHCHD4, OR7E2P, DTNBP1, ALG1L2, SCTR, BBX, MAGI2, SMIM7, SETD1A, DDC, HNRNPDLP2, RP11-346E8.1, ARF4P2, ATP5MC1P5, ENDOG, YWHABP1, COX7CP1, CCNB2P1, CBY1, RP13-104F24.3, CCDC138, DENR, CHKA, MED20,
HMGB1P3, COMMD1, AC008074.1, SMIM11B, CTB-134H23.2, SYCP2, GJA9, DCP1A, CBX3P5, CHCHD3, RPL7L1P12, RP11-15B24.5, NDUFS3, AC007326.1, DDX56, MTND1P15, ESF1, ZNF775, RP4-603I14.3, SMCO1, RGL3, RPL7L1, ABCD3, PUM3, SIGLEC9,
KLHL17, SRSF8, AMZ2P2, BCCIP, RP11-415I12.1, NMRAL1, GRIK1, GAPDHP59, RP11-30K9.1, HMGB1P13, PRPF31, TUSC2, MAU2, SERPINE3, PLAA, MED8, NXT1, NDUFA8, PPFIA1, EIF2B5, DIAPH3, HTR5BP, RPL17P26, TEDC2, IREB2,
RPL21P23, RP1-223H12.5, PSMD7, VDAC1, GRPEL1, SLC52A3, ERH, ZNF271P, RP4-803A2.2, ZNF408, SUCO, ECD, MARVELD1, LRRC58, TIMM22, SLCO6A1, NOM1, NEMF, MYCBP, H2BC19P, GBA1LP, FAM133B, TRMT10A, CCDC66, DAXX,
RP11-428L21.2, MTX1, GNB1L, RUVBL2, U47924.6, KIAA0319L, LARS2, MTCYBP7, B3GALNT2, RRP36, VDAC1P6, LRRC59, PDCD2L, MICU1, UBA1, RRAGA, RRS1, SYT10, GPS1, HACD3, RPS10P3, RTL10, MEN1, ZNF33B, RPL30P11,
STX5, VPS26BP1, SIRT7, CDCA4, TWNK, DHX34, NTN5, SOCS7, RPL26P35, MCRIP2, SLC9A8, COQ9, RCC1, PSMG1, MTG1, RP11-544A12.5, ARPC1A, TM9SF4, RP11-162A12.3, KRT17P7, GOT2, XKR8, VANGL1, VDAC1P2, CCNK,
TRNT1, RP11-299L17.1, TTLL6, TRMT6, NOP16, KRT17P5, GPAA1P2, MCAT, EMSY, TRIM32, CEP120, AMOTL1, OGFOD3, RP11-809N8.5, GEMIN4, CCNJL, PCNX3, ADRM1, GSTT2, MTA3, RP11-288C17.1, OR7E162P, C3orf86P, DAOA, RNPS1,
SMARCD1, CXXC1, FOXC1, CENPH, E2F3, TXNL4A, AC004158.1, RP11-12K11.1, AAGAB, PPRC1, RP11-79D8.2, UQCRC1, MRPS26, GTPBP4, MAPK8IP1, B4GALT3, CYB5B, ATP5MC1, RP11-212F11.1, HNRNPC, DDT, BANF1, LIAT1, MTND5P23, NXNL1,
TMEM87A, ELAC2, JPT1, PHF20L1, NOP2, FAF2, CDK5RAP1, GIT1, AHCY, CAD, UBQLN4, ENTR1, MPV17L2, FAM219A, KDF1, TMA7, DPP3, WDR46, AGAP3, FTSJ1, INPP5E, PPM1G, FTSJ3, AP1M2, PPIA

Transcription factor: ZBTB9 (zinc finger and BTB domain containing 9)
